# thrombospondin receptor activity

Organism: Canis lupus familiaris
Source: Gene Ontology annotations
Aspect: molecular function
Evidence codes: IBA biological aspect of ancestor; IEA electronic annotation

Combining with thrombospondin and transmitting the signal to initiate a change in cell activity.

Genes annotated directly (4):
- SDC4 (syndecan 4): enables, IBA; IEA
- F2 (coagulation factor II, thrombin): enables, IEA
- CD36 (CD36 molecule): enables, IEA
- CD47 (CD47 molecule): enables, IEA

Identifier: GO:0070053
Parent terms: is a signaling receptor activity
